Organism: Homo sapiens
Source: miEAA, KEGG mature

microRNAs (153):
hsa-miR-1-3p, hsa-miR-1224-3p, hsa-miR-124-5p, hsa-miR-1252-3p, hsa-miR-1252-5p, hsa-miR-125b-5p, hsa-miR-126-5p, hsa-miR-1260a, hsa-miR-1260b, hsa-miR-1270, hsa-miR-1277-5p, hsa-miR-1297, hsa-miR-139-3p, hsa-miR-140-3p, hsa-miR-143-3p, hsa-miR-145-5p, hsa-miR-1468-3p, hsa-miR-155-5p, hsa-miR-15a-5p, hsa-miR-15b-5p, hsa-miR-16-5p, hsa-miR-186-5p, hsa-miR-18a-5p, hsa-miR-18b-5p, hsa-miR-193b-3p,
hsa-miR-195-5p, hsa-miR-203a-3p, hsa-miR-2054, hsa-miR-2115-5p, hsa-miR-214-3p, hsa-miR-221-5p, hsa-miR-24-3p, hsa-miR-25-3p, hsa-miR-26a-5p, hsa-miR-26b-5p, hsa-miR-302a-5p, hsa-miR-30a-5p, hsa-miR-3121-3p, hsa-miR-3187-3p, hsa-miR-3190-3p, hsa-miR-3190-5p, hsa-miR-3200-3p, hsa-miR-3202, hsa-miR-324-5p, hsa-miR-331-3p, hsa-miR-339-5p, hsa-miR-33a-5p, hsa-miR-33b-5p, hsa-miR-342-3p, hsa-miR-34a-5p,
hsa-miR-34c-5p, hsa-miR-3614-5p, hsa-miR-3619-5p, hsa-miR-3646, hsa-miR-3662, hsa-miR-3672, hsa-miR-370-5p, hsa-miR-376a-5p, hsa-miR-382-5p, hsa-miR-3926, hsa-miR-3978, hsa-miR-409-5p, hsa-miR-421, hsa-miR-424-5p, hsa-miR-4291, hsa-miR-4424, hsa-miR-4433a-3p, hsa-miR-4433a-5p, hsa-miR-4435, hsa-miR-4453, hsa-miR-4465, hsa-miR-4467, hsa-miR-4477a, hsa-miR-4480, hsa-miR-449a,
hsa-miR-449b-5p, hsa-miR-4524a-5p, hsa-miR-4524b-5p, hsa-miR-4531, hsa-miR-4533, hsa-miR-4538, hsa-miR-4639-5p, hsa-miR-4662a-5p, hsa-miR-4690-5p, hsa-miR-4701-5p, hsa-miR-4708-5p, hsa-miR-4709-5p, hsa-miR-4735-3p, hsa-miR-4742-5p, hsa-miR-4768-3p, hsa-miR-4770, hsa-miR-4786-5p, hsa-miR-4790-3p, hsa-miR-4800-3p, hsa-miR-484, hsa-miR-495-5p, hsa-miR-497-5p, hsa-miR-503-5p, hsa-miR-504-5p, hsa-miR-508-5p,
hsa-miR-510-3p, hsa-miR-516a-3p, hsa-miR-516b-3p, hsa-miR-5195-3p, hsa-miR-545-3p, hsa-miR-548ac, hsa-miR-548ae-3p, hsa-miR-548ah-3p, hsa-miR-548aj-3p, hsa-miR-548am-3p, hsa-miR-548an, hsa-miR-548aq-3p, hsa-miR-548au-3p, hsa-miR-548bb-3p, hsa-miR-548c-3p, hsa-miR-548d-3p, hsa-miR-548e-5p, hsa-miR-548h-3p, hsa-miR-548j-3p, hsa-miR-548n, hsa-miR-548s, hsa-miR-548x-3p, hsa-miR-548z, hsa-miR-562, hsa-miR-5692a,
hsa-miR-571, hsa-miR-588, hsa-miR-6088, hsa-miR-6124, hsa-miR-620, hsa-miR-642b-5p, hsa-miR-646, hsa-miR-6500-3p, hsa-miR-6508-5p, hsa-miR-6509-5p, hsa-miR-651-3p, hsa-miR-670-5p, hsa-miR-6838-5p, hsa-miR-6849-3p, hsa-miR-6864-3p, hsa-miR-6867-5p, hsa-miR-6868-5p, hsa-miR-708-3p, hsa-miR-7162-5p, hsa-miR-744-5p, hsa-miR-760, hsa-miR-761, hsa-miR-769-5p, hsa-miR-8067, hsa-miR-8073,
hsa-miR-922, hsa-miR-92a-3p, hsa-miR-95-5p

microRNA set: Vitamin B6 metabolism
